Organism: Mus musculus
Source: Alliance of Genome Resources curated wild-type expression
Aspect: anatomical structure

Genes expressed here (39):
- Muc1 (mucin 1, transmembrane): (TS28, immunohistochemistry) PMID:22535521
- Krt14 (keratin 14): (TS26, immunohistochemistry) PMID:30089273; (TS26, immunohistochemistry) PMID:19937336; 5 more
- Pparg (peroxisome proliferator activated receptor gamma): (TS28, RNA in situ) PMID:9708794
- Mapk1 (mitogen-activated protein kinase 1): (TS28, immunohistochemistry) PMID:22535521
- Epcam (epithelial cell adhesion molecule): (TS28, immunohistochemistry) PMID:30089273; (TS26, immunohistochemistry) PMID:30089273
- Stk16 (serine/threonine kinase 16): (TS28, RNA in situ) PMID:9817935
- Lef1 (lymphoid enhancer binding factor 1): (TS26, immunohistochemistry) PMID:14623238
- Msx1 (msh homeobox 1): (TS28, RNA in situ) PMID:8787747
- Ltbp1 (latent transforming growth factor beta binding protein 1): (TS28, knock-in reporter) PMID:24262428
- Cited4 (Cbp/p300-interacting transactivator, with Glu/Asp-rich carboxy-terminal domain, 4): (TS28, immunohistochemistry) PMID:12504852
- Kdm5b (lysine demethylase 5B): (TS28, RNA in situ) PMID:14516692
- Lmo4 (LIM domain only 4): (TS28, immunohistochemistry) PMID:15805422
- Psap (prosaposin): (TS28, RNA in situ) PMID:7992842
- Cdh1 (cadherin 1): (TS28, RNA in situ) PMID:15567721
- Six1 (sine oculis-related homeobox 1): (TS28, knock-in reporter) PMID:20074369
- Mapk3 (mitogen-activated protein kinase 3): (TS28, immunohistochemistry) PMID:22535521
- Cited1 (Cbp/p300-interacting transactivator with Glu/Asp-rich carboxy-terminal domain 1): (TS28, immunohistochemistry) PMID:12504852
- Tdg (thymine DNA glycosylase): (TS28, RNA in situ) PMID:9794235
- Cenpx (centromere protein X): (TS28, RNA in situ) PMID:15567721
- Col3a1 (collagen, type III, alpha 1): (TS28, immunohistochemistry) PMID:11283268
- Bap1 (Brca1 associated protein 1): (TS28, RNA in situ) PMID:9528852
- Tmem184a (transmembrane protein 184a): (TS28, immunohistochemistry) PMID:19097053
- Dapk3 (death-associated protein kinase 3): (TS28, knock-in reporter) PMID:25304685
- Brd2 (bromodomain containing 2): (TS28, RNA in situ) PMID:9811568
- Procr (protein C receptor, endothelial): (TS28, immunohistochemistry) PMID:25327250
- Spry1 (sprouty RTK signaling antagonist 1): (TS28, knock-in reporter) PMID:27621461
- Zfp157 (zinc finger protein 157): (TS28, knock-in reporter) PMID:23315963
- Krt5 (keratin 5): (TS28, immunohistochemistry) PMID:19937336; (TS26, immunohistochemistry) PMID:19937336
- Dnmt1 (DNA methyltransferase 1): (TS28, RNA in situ) PMID:9794235
- Med1 (mediator complex subunit 1): (TS28, RNA in situ) PMID:9708794
- Trp63 (transformation related protein 63): (TS28, immunohistochemistry) PMID:15922574
- Ncoa1 (nuclear receptor coactivator 1): (TS28, RNA in situ) PMID:9708794
- Ccnd1 (cyclin D1): (TS26, immunohistochemistry) PMID:14623238
- Bmp4 (bone morphogenetic protein 4): (TS28, RNA in situ) PMID:8787747
- Lypd3 (Ly6/Plaur domain containing 3): (TS28, immunohistochemistry) PMID:21339181
- Krt8 (keratin 8): (TS26, immunohistochemistry) PMID:30089273; (TS28, immunohistochemistry) PMID:30089273
- Bmp2 (bone morphogenetic protein 2): (TS28, RNA in situ) PMID:8787747
- Msx2 (msh homeobox 2): (TS28, RNA in situ) PMID:8787747
- Ddr1 (discoidin domain receptor family, member 1): (TS28, immunohistochemistry) PMID:11283268

Further genes annotated to more specific terms (6):
Acta2, Elf5, Esr1, Lrp5, Rras2, Trim25

Structure: mammary gland epithelium
Identifier: EMAPA:17760
Parent terms: is a epithelium; part of mammary gland
Child terms with annotated genes: mammary gland luminal epithelium (6); mammary gland myoepithelium (5)
